protein-arginine omega-N monomethyltransferase activity
Xenopus tropicalis, Gene Ontology annotations

Catalysis of the addition of a methyl group to either of the unmethylated terminal nitrogen atoms (also called omega nitrogen) in peptidyl-arginine to form an omega-N-G-monomethylated arginine residue. The reaction is S-adenosyl-L-methionine + [protein]-L-arginine = S-adenosyl-L-homocysteine + [protein]-Nomega-methyl-L-arginine.

Identifier: GO:0035241
Synonyms: protein arginine omega-N monomethylase activity
Parent terms: is a protein-arginine N-methyltransferase activity
Aspect: molecular function
Evidence codes: IBA biological aspect of ancestor; IEA electronic annotation; ISS sequence or structural similarity

Genes annotated directly (4):
- prmt1 (protein arginine methyltransferase 1): enables, ISS; IEA; IBA
- prmt6 (protein arginine methyltransferase 6): enables, ISS
- prmt7 (protein arginine methyltransferase 7): enables, IEA
- prmt8 (protein arginine methyltransferase 8): enables, IBA
